GO term: classical Lewy body
Species: Mus musculus
Database: Gene Ontology annotations
Description: Cytoplasmic inclusion, 5 to 15 micrometers in diameter, with a dense core surrounded by a halo of 10 to 20 nm wide radially oriented alpha-synuclein fibrils.
Identifier: GO:0097414
Parent terms: is a Lewy body
Aspect: cellular component
Evidence codes: IEA electronic annotation; ISO sequence orthology

Genes annotated directly (1):
- Fbxo7 (F-box protein 7): located in, IEA; ISO
